Organism: Danio rerio
Source: FishEnrichr library GO Biological Process 2018
Set type: genes annotated to a Gene Ontology biological process

Genes (39):
b3galnt2, b3galt10.1, b3galt11, b3galt1a, b3galt1b, b3galt2, b3galt4, b3gnt2a, b3gnt2b, b3gnt2l, b3gnt3.4, b3gnt5a, b3gnt5b, b3gnt7, b3gnt7l, b3gnt9, b4gat1, crppa, dpm1, gxylt1b, large1, large2, lfng, LOC100333524, LOC100537407,
mfng, ogt.1, poglut1, pomgnt1, pomgnt2, pomk, pomt1, pomt2, rfng, rxylt1, si:ch73-195i19, si:dkey-160o24, si:dkey-175m17, slc35c1

Gene list: protein O-linked glycosylation (GO:0006493)
